Organism: Homo sapiens
Source: miEAA, miRTarBase mature

microRNAs (1):
- hsa-miR-335-5p

microRNA set: AGR3
